positive regulation of calcium ion transmembrane transport
Rattus norvegicus, Gene Ontology annotations

Any process that activates or increases the frequency, rate or extent of calcium ion transmembrane transport.

Identifier: GO:1904427
Synonyms: positive regulation of calcium ion membrane transport; positive regulation of transmembrane calcium transport; up regulation of calcium ion membrane transport; up regulation of calcium ion transmembrane transport; up regulation of transmembrane calcium transport; up-regulation of calcium ion membrane transport
Parent terms: is a positive regulation of calcium ion transport; is a regulation of calcium ion transmembrane transport; is a positive regulation of cation transmembrane transport
Regulates: positively regulates calcium ion transmembrane transport
Child terms with annotated genes: positive regulation of calcium ion transport into cytosol (17); positive regulation of release of sequestered calcium ion into cytosol (37); positive regulation of calcium ion transmembrane transport via high voltage-gated calcium channel (6); positive regulation of calcium ion import across plasma membrane (7)
Aspect: biological process
Evidence codes: IMP mutant phenotype; ISO sequence orthology

Genes annotated directly (4):
- Gjc2 (gap junction protein, gamma 2): involved in, IMP PMID:28278052
- Plp1 (proteolipid protein 1): involved in, IMP PMID:16510724
- Rapgef3 (Rap guanine nucleotide exchange factor 3): involved in, IMP PMID:22910094
- Tor2a (torsin family 2, member A): involved in, ISO

Further genes annotated to more specific terms (65):
Abl1, Adcyap1r1, Adrb1, Adrb2, Agtr1a, Akap5, Akap6, Aplnr, Asph, Bak1, Bax, Bdkrb1, Bmp4, Cacna1c, Cacna1d, Cacnb2, Capn3, Casq1, Cav1, Cd19, Cd4, Cemip, Cx3cl1, Cxcl10, Cxcl11,
Cxcl9, Cxcr3, Dbi, Drd1, Ednra, F2, F2r, F2rl3, Ffar1, G6pd, Gimap5, Gper1, Gpr39, Grin1, Grm6, Gsto1, Il13, Lhcgr, Mir1, Mir1a-1, Ms4a1, Npsr1, Ntsr1, Oga, P2rx1,
P2rx4, P2rx5, P2rx7, P2ry6, Pdpk1, Pla2g1b, Plcg1, Ptgdr2, Snca, Sri, Thy1, Trdn, Trpc1, Trpc3, Xcl1
